Cell type: Paneth cells, Gut
Species: Mus musculus
Database: singleCellBase
Papers: Self-Maintaining Gut Macrophages Are Essential for Intestinal Homeostasis
Tissue: Gut

Markers, PMID 30173915 (2):
Defa, Itln1
